IDI2
Homo sapiens, Enrichr library BioPlex 2017

Set type: proteins that physically interact with the named protein or belong to its complex
Resource: http://bioplex.hms.harvard.edu/

Genes (10):
FAM76B ISL2 LDB1 LMO4 LMX1B RABL2B RNF114 SSBP2 SSBP3 SSBP4
